dAMP catabolic process
Macaca mulatta, Gene Ontology annotations

The chemical reactions and pathways resulting in the breakdown of dAMP, deoxyadenosine monophosphate (2'-deoxyadenosine 5'-phosphate).

Identifier: GO:0046059
Synonyms: dAMP breakdown; dAMP catabolism; dAMP degradation
Parent terms: is a purine deoxyribonucleotide catabolic process; is a purine deoxyribonucleoside monophosphate catabolic process; is a dAMP metabolic process
Aspect: biological process
Evidence codes: IEA electronic annotation

Genes annotated directly: involved in, IEA (4):
NT5C1A XDH ADA NT5C
